Organism: Homo sapiens
Source: Human Protein Atlas

Genes (28):
TULP1, AGER, CDC42SE1, ELMO2, ELMO3, RUBCN, ELMO1, DNM2, LYST, ABCA7, PIK3CA, HCK, MEGF10, ITGAL, PECAM1, SLAMF1, ADGRB1, ITGB2, ICAM3, SH3BP1, TUB, DOCK1, PIP5K1C, CDC42SE2, GATA2,
RAB5A, PLA2G5, GULP1

Gene class: Phagocytosis
